# Golgi organization

Organism: Schizosaccharomyces pombe
Source: Gene Ontology annotations
Aspect: biological process
Evidence codes: IBA biological aspect of ancestor; IEA electronic annotation; IMP mutant phenotype; ISS sequence or structural similarity

A process that is carried out at the cellular level which results in the assembly, arrangement of constituent parts, or disassembly of the Golgi apparatus.

Genes annotated directly (4):
- SPOM_SPBP19A11.07C (uncharacterized protein): involved in, ISS
- ftp105 (Ubp5 interacting protein Ftp10): involved in, IMP PMID:40899782; IBA
- cog2 (COG complex subunit Cog2): involved in, IEA
- SPOM_SPAP27G11.12 (uncharacterized protein): involved in, ISS

Genes annotated directly: involved in, IBA (11):
- cog6 (COG complex subunit Cog6)
- emp24 (COPII-coated vesicle-associated protein Emp24)
- erp2 (COPII-coated vesicle-associated protein Erp2/3/4)
- erp5 (COPII-coated vesicle-associated protein Erp5/Erp6)
- erv25 (COPII-coated vesicle-associated protein Erv25)
- erv29 (cargo receptor protein)
- gpp74 (VPS74p family protein)
- grh1 (GRASP family protein)
- gyp10 (GTPase-activating protein Gyp10)
- lsb6 (1-phosphatidylinositol 4-kinase Lsb6)
- rud3 (golgin protein Rud3)

Further genes annotated to more specific terms (4):
sec22, SPOM_SPCC61.04C, uso1, vti1

Identifier: GO:0007030
Synonyms: Golgi apparatus organization; Golgi organisation
Parent terms: is a organelle organization; part of endomembrane system organization
Child terms with annotated genes: vesicle fusion with Golgi apparatus (4)
